PMC3348545-NIHMS263168-supplement-3.pdf-17-OLIG2 OLIG2
Homo sapiens, Enrichr library Rummagene transcription factors

Study: PMC3348545
Set type: gene sets mined from supplementary tables of open-access papers
Resource: https://rummagene.com/

Genes (40):
ATP5PO, CBR1, CBR3, CHAF1B, CLDN14, CLIC6, CRYZL1, DNAJC28, DONSON, DOP1B, DYRK1A, ERG, ETS2, GART, HLCS, IFNAR1, IFNAR2, IFNGR2, IL10RB, ITSN1, KCNE1, KCNE2, KCNJ15, KCNJ6, MORC3,
MRPS6, OLIG1, PIGP, PSMG1, RCAN1, RIPPLY3, RUNX1, SETD4, SIM2, SLC5A3, SMIM11, SON, TMEM50B, TTC3, VPS26C
